betaxolol
Homo sapiens, Harmonizome dataset Guide to Pharmacology Chemical Ligands of Receptors

A propanolamine that is 3-aminopropane-1,2-diol in which the hydrogen of the primary hydoxy is substituted by a 4-[2-(cyclopropylmethoxy)ethyl]phenyl group and one of the hydrogens attached to the amino group is substituted by isopropyl. It is a selective beta1-receptor blocker and is used in the treatment of glaucoma as well as hypertension, arrhythmias, and coronary heart disease. It is also used to reduce non-fatal cardiac events in patients with heart failure. (Chemical Entities of Biological Interest Ontology, CHEBI_3082)

Link: http://www.guidetopharmacology.org/GRAC/LigandDisplayForward?ligandId=549
Set type: ligand (chemical)
Association: receptor-ligand (chemical) associations by expert curation
Measurement: association by literature curation

Genes (2):
- ADRB1 (adrenoceptor beta 1)
- ADRB2 (adrenoceptor beta 2)
